Organism: Homo sapiens
Source: Harmonizome dataset GO Biological Process Annotations 2025
Set type: biological process
Association: gene-biological process associations from curated gene annotations
Measurement: association by literature curation

Genes (7):
- PLXNA3 (plexin A3)
- NRP2 (neuropilin 2)
- NRP1 (neuropilin 1)
- EGR2 (early growth response 2)
- PLXNA4 (plexin A4)
- SEMA3A (semaphorin 3A)
- SEMA3F (semaphorin 3F)

Gene set: facial nerve structural organization
The process that contributes to the act of creating the structural organization of the facial nerve. This process pertains to the physical shaping of a rudimentary structure. This sensory and motor nerve supplies the muscles of facial expression and the expression and taste at the anterior two-thirds of the tongue. The principal branches are the superficial opthalmic, buccal, palatine and hyomandibular. The main trunk synapses within pterygopalatine ganglion in the parotid gland and this ganglion then gives of nerve branches which supply the lacrimal gland and the mucous secreting glands of the nasal and oral cavities. (Gene Ontology, GO_0021612)
Link: http://amigo.geneontology.org/amigo/term/GO:0021612
